Autophagy - other
Homo sapiens, miEAA, KEGG mature

microRNAs (544):
hsa-miR-4293, hsa-miR-2681-5p, hsa-miR-4734, hsa-miR-99b-5p, hsa-miR-3613-3p, hsa-miR-1226-5p, hsa-miR-3688-3p, hsa-miR-490-3p, hsa-miR-5194, hsa-miR-146a-5p, hsa-miR-371a-3p, hsa-miR-6134, hsa-miR-6814-5p, hsa-miR-6851-5p, hsa-miR-150-5p, hsa-miR-6780a-5p, hsa-miR-6883-5p, hsa-miR-3153, hsa-miR-6834-5p, hsa-miR-376a-3p, hsa-miR-7153-5p, hsa-miR-6866-3p, hsa-miR-4793-3p, hsa-miR-503-5p, hsa-miR-4687-3p,
hsa-miR-3196, hsa-miR-1293, hsa-miR-1914-3p, hsa-miR-518e-5p, hsa-miR-708-5p, hsa-miR-6826-5p, hsa-miR-646, hsa-miR-4475, hsa-miR-4274, hsa-miR-3198, hsa-miR-218-5p, hsa-miR-548b-3p, hsa-miR-2467-3p, hsa-miR-1290, hsa-miR-3616-3p, hsa-miR-3918, hsa-miR-4708-3p, hsa-let-7f-5p, hsa-miR-3611, hsa-miR-4685-5p, hsa-miR-153-5p, hsa-miR-6867-3p, hsa-miR-10b-5p, hsa-miR-4699-5p, hsa-miR-99a-5p,
hsa-miR-549a-3p, hsa-miR-6849-3p, hsa-miR-6738-5p, hsa-miR-3689b-3p, hsa-let-7i-5p, hsa-miR-4766-5p, hsa-miR-4802-3p, hsa-miR-548ao-3p, hsa-miR-10a-3p, hsa-miR-6779-3p, hsa-miR-541-5p, hsa-miR-3675-5p, hsa-miR-214-3p, hsa-miR-224-3p, hsa-miR-197-3p, hsa-miR-16-5p, hsa-miR-3614-5p, hsa-miR-4639-3p, hsa-miR-93-5p, hsa-miR-30b-5p, hsa-miR-4326, hsa-miR-4272, hsa-miR-370-5p, hsa-miR-192-5p, hsa-miR-4298,
hsa-miR-20b-5p, hsa-miR-4756-3p, hsa-miR-7106-5p, hsa-miR-4687-5p, hsa-miR-4499, hsa-miR-3942-5p, hsa-miR-630, hsa-miR-935, hsa-miR-3184-5p, hsa-miR-455-3p, hsa-miR-6817-3p, hsa-miR-1184, hsa-miR-181c-5p, hsa-miR-6847-3p, hsa-miR-6514-5p, hsa-miR-6822-5p, hsa-miR-3619-5p, hsa-miR-4286, hsa-miR-4292, hsa-miR-373-3p, hsa-miR-6807-5p, hsa-miR-6878-5p, hsa-miR-6873-3p, hsa-miR-6734-5p, hsa-miR-382-5p,
hsa-miR-1914-5p, hsa-let-7a-5p, hsa-miR-4717-3p, hsa-miR-106b-5p, hsa-miR-6731-5p, hsa-miR-216b-3p, hsa-miR-1237-5p, hsa-miR-3974, hsa-miR-1321, hsa-miR-4458, hsa-miR-4694-5p, hsa-miR-139-5p, hsa-miR-633, hsa-miR-3180, hsa-miR-200b-3p, hsa-let-7c-5p, hsa-miR-144-3p, hsa-miR-671-5p, hsa-miR-5189-5p, hsa-miR-302b-5p, hsa-miR-330-3p, hsa-miR-130b-5p, hsa-miR-6739-5p, hsa-miR-548p, hsa-miR-374b-5p,
hsa-miR-4522, hsa-miR-1249-5p, hsa-miR-584-5p, hsa-miR-522-3p, hsa-miR-103b, hsa-miR-185-3p, hsa-miR-3143, hsa-miR-3919, hsa-miR-8063, hsa-miR-2116-3p, hsa-miR-526a-5p, hsa-miR-3909, hsa-miR-2355-3p, hsa-miR-4753-5p, hsa-miR-3618, hsa-miR-6794-3p, hsa-miR-216b-5p, hsa-miR-320c, hsa-miR-15a-5p, hsa-miR-345-3p, hsa-miR-4283, hsa-miR-4653-5p, hsa-miR-488-5p, hsa-miR-4276, hsa-miR-224-5p,
hsa-miR-3140-5p, hsa-miR-4733-3p, hsa-miR-7703, hsa-miR-6776-5p, hsa-miR-142-3p, hsa-miR-4489, hsa-miR-766-5p, hsa-miR-6808-3p, hsa-miR-4684-3p, hsa-miR-92a-1-5p, hsa-miR-3646, hsa-miR-1264, hsa-miR-17-3p, hsa-miR-6504-5p, hsa-miR-6855-3p, hsa-miR-6504-3p, hsa-miR-6879-3p, hsa-miR-5579-5p, hsa-miR-7154-3p, hsa-miR-6848-3p, hsa-miR-5584-5p, hsa-miR-603, hsa-miR-6720-5p, hsa-miR-100-5p, hsa-miR-6733-5p,
hsa-miR-4517, hsa-miR-155-5p, hsa-miR-6507-3p, hsa-miR-3927-3p, hsa-miR-6753-3p, hsa-miR-497-5p, hsa-miR-653-5p, hsa-miR-3158-5p, hsa-miR-564, hsa-miR-3691-3p, hsa-miR-20a-5p, hsa-miR-4709-5p, hsa-miR-4484, hsa-miR-181b-5p, hsa-miR-7973, hsa-miR-514b-3p, hsa-miR-6514-3p, hsa-miR-27b-5p, hsa-miR-186-3p, hsa-miR-6828-5p, hsa-miR-302d-5p, hsa-miR-196a-5p, hsa-miR-661, hsa-miR-30a-3p, hsa-miR-8055,
hsa-miR-6835-5p, hsa-miR-1227-3p, hsa-miR-27a-3p, hsa-miR-19a-3p, hsa-miR-3689a-3p, hsa-miR-3689c, hsa-miR-5588-3p, hsa-miR-98-5p, hsa-miR-892b, hsa-miR-4694-3p, hsa-miR-4323, hsa-miR-6165, hsa-miR-8081, hsa-miR-4766-3p, hsa-miR-4648, hsa-miR-4726-5p, hsa-miR-519d-3p, hsa-miR-4524a-5p, hsa-miR-7851-3p, hsa-miR-6791-5p, hsa-miR-124-3p, hsa-miR-6831-5p, hsa-miR-301a-5p, hsa-miR-6892-5p, hsa-miR-6805-5p,
hsa-miR-4649-5p, hsa-miR-514b-5p, hsa-miR-6843-3p, hsa-miR-5583-3p, hsa-miR-3126-5p, hsa-miR-215-5p, hsa-miR-362-3p, hsa-miR-4721, hsa-miR-650, hsa-miR-6516-5p, hsa-miR-3175, hsa-miR-214-5p, hsa-miR-548u, hsa-miR-496, hsa-miR-8085, hsa-miR-6788-5p, hsa-miR-548as-3p, hsa-miR-1303, hsa-miR-548av-3p, hsa-miR-196a-3p, hsa-miR-4714-5p, hsa-miR-519b-5p, hsa-miR-6895-5p, hsa-miR-885-5p, hsa-miR-3187-5p,
hsa-miR-7977, hsa-miR-6753-5p, hsa-miR-885-3p, hsa-miR-6124, hsa-miR-1910-3p, hsa-miR-7151-3p, hsa-miR-4308, hsa-miR-508-5p, hsa-miR-4753-3p, hsa-miR-423-5p, hsa-miR-4488, hsa-miR-188-3p, hsa-miR-23b-3p, hsa-miR-3689d, hsa-miR-1207-3p, hsa-miR-6500-3p, hsa-miR-4656, hsa-miR-4709-3p, hsa-miR-6515-5p, hsa-miR-6852-3p, hsa-miR-30c-1-3p, hsa-miR-3612, hsa-miR-6780a-3p, hsa-miR-6894-5p, hsa-miR-593-3p,
hsa-let-7g-5p, hsa-miR-4294, hsa-miR-4635, hsa-miR-146a-3p, hsa-miR-198, hsa-miR-3127-5p, hsa-miR-6783-5p, hsa-miR-3139, hsa-miR-608, hsa-miR-323a-5p, hsa-miR-19b-3p, hsa-miR-3133, hsa-miR-4732-3p, hsa-miR-3152-3p, hsa-miR-3680-5p, hsa-miR-30c-2-3p, hsa-miR-4427, hsa-miR-28-5p, hsa-miR-5589-5p, hsa-miR-195-5p, hsa-miR-6511a-5p, hsa-miR-4713-5p, hsa-miR-5697, hsa-miR-30a-5p, hsa-miR-10a-5p,
hsa-miR-767-3p, hsa-miR-4728-5p, hsa-miR-3661, hsa-miR-33b-5p, hsa-miR-4703-5p, hsa-miR-26a-5p, hsa-miR-154-5p, hsa-miR-3922-5p, hsa-miR-1302, hsa-miR-301b-5p, hsa-miR-522-5p, hsa-miR-181a-5p, hsa-miR-103a-3p, hsa-miR-92a-3p, hsa-miR-4772-5p, hsa-miR-518d-5p, hsa-miR-6840-3p, hsa-miR-6781-5p, hsa-miR-216a-5p, hsa-miR-129-5p, hsa-miR-4679, hsa-miR-375-3p, hsa-miR-7110-3p, hsa-miR-513c-5p, hsa-miR-7974,
hsa-miR-1248, hsa-miR-3120-3p, hsa-miR-4524a-3p, hsa-miR-4284, hsa-miR-1827, hsa-miR-6736-5p, hsa-miR-2392, hsa-miR-4701-3p, hsa-miR-30e-5p, hsa-miR-4309, hsa-miR-4443, hsa-miR-1262, hsa-miR-612, hsa-miR-4670-3p, hsa-miR-1273h-5p, hsa-miR-6816-5p, hsa-miR-1193, hsa-miR-4724-5p, hsa-miR-519a-5p, hsa-miR-202-3p, hsa-miR-8087, hsa-miR-299-5p, hsa-miR-96-5p, hsa-miR-146b-5p, hsa-miR-3148,
hsa-miR-548g-3p, hsa-miR-425-5p, hsa-miR-128-3p, hsa-miR-30c-5p, hsa-miR-6798-5p, hsa-miR-4640-5p, hsa-miR-335-5p, hsa-miR-4786-3p, hsa-miR-6079, hsa-miR-4524b-5p, hsa-miR-631, hsa-miR-545-3p, hsa-miR-1226-3p, hsa-miR-6865-3p, hsa-miR-6086, hsa-miR-4518, hsa-miR-101-3p, hsa-miR-4252, hsa-miR-1266-5p, hsa-miR-6869-5p, hsa-miR-766-3p, hsa-miR-6756-5p, hsa-miR-188-5p, hsa-miR-6797-5p, hsa-miR-802,
hsa-miR-7150, hsa-miR-9-5p, hsa-miR-377-5p, hsa-miR-575, hsa-miR-3921, hsa-miR-383-3p, hsa-miR-4500, hsa-miR-199a-5p, hsa-miR-4677-3p, hsa-miR-6750-5p, hsa-miR-4433a-5p, hsa-miR-7850-5p, hsa-miR-1285-3p, hsa-miR-17-5p, hsa-miR-6749-3p, hsa-miR-6802-3p, hsa-miR-4789-3p, hsa-miR-6838-5p, hsa-miR-3180-3p, hsa-miR-34a-5p, hsa-miR-106a-5p, hsa-miR-7107-3p, hsa-miR-4651, hsa-miR-3192-5p, hsa-miR-548e-5p,
hsa-miR-221-3p, hsa-miR-758-5p, hsa-miR-4676-5p, hsa-miR-210-3p, hsa-miR-4451, hsa-miR-4640-3p, hsa-miR-519c-5p, hsa-miR-3117-5p, hsa-miR-4779, hsa-miR-532-3p, hsa-miR-146b-3p, hsa-miR-6842-5p, hsa-miR-7161-5p, hsa-miR-615-3p, hsa-miR-6499-3p, hsa-miR-6799-5p, hsa-miR-6877-5p, hsa-miR-200b-5p, hsa-miR-3188, hsa-miR-6501-3p, hsa-miR-149-5p, hsa-miR-30b-3p, hsa-miR-4433b-5p, hsa-miR-96-3p, hsa-miR-218-2-3p,
hsa-miR-196b-5p, hsa-miR-125a-5p, hsa-miR-7113-3p, hsa-let-7b-5p, hsa-miR-1294, hsa-miR-744-5p, hsa-miR-33a-3p, hsa-miR-6729-5p, hsa-miR-6792-5p, hsa-miR-7843-3p, hsa-miR-505-3p, hsa-miR-761, hsa-miR-659-3p, hsa-miR-877-3p, hsa-miR-520c-3p, hsa-miR-3621, hsa-miR-3978, hsa-let-7d-5p, hsa-miR-15b-5p, hsa-miR-1205, hsa-miR-505-5p, hsa-miR-595, hsa-miR-6837-5p, hsa-miR-451b, hsa-miR-6779-5p,
hsa-miR-6081, hsa-miR-4739, hsa-miR-4756-5p, hsa-miR-199a-3p, hsa-miR-629-3p, hsa-miR-888-3p, hsa-miR-6782-5p, hsa-miR-124-5p, hsa-miR-4494, hsa-miR-4710, hsa-miR-5087, hsa-miR-3620-3p, hsa-miR-106a-3p, hsa-miR-27b-3p, hsa-miR-421, hsa-miR-553, hsa-miR-1247-3p, hsa-miR-4760-3p, hsa-miR-4504, hsa-miR-4483, hsa-miR-939-3p, hsa-miR-4698, hsa-miR-5186, hsa-miR-107, hsa-miR-4287,
hsa-miR-125b-5p, hsa-miR-374a-5p, hsa-miR-149-3p, hsa-miR-193a-5p, hsa-miR-523-5p, hsa-miR-139-3p, hsa-miR-6785-5p, hsa-miR-4513, hsa-miR-122b-5p, hsa-miR-26b-5p, hsa-miR-24-3p, hsa-miR-6766-5p, hsa-miR-670-5p, hsa-let-7e-5p, hsa-miR-8068, hsa-miR-3064-5p, hsa-miR-4257, hsa-miR-7-5p, hsa-miR-183-5p, hsa-miR-130a-3p, hsa-miR-29b-2-5p, hsa-miR-6823-5p, hsa-miR-4653-3p, hsa-miR-424-5p, hsa-miR-29a-3p,
hsa-miR-6811-3p, hsa-miR-3940-3p, hsa-miR-4319, hsa-miR-4668-5p, hsa-miR-3908, hsa-miR-5190, hsa-miR-4777-5p, hsa-miR-4685-3p, hsa-miR-1233-3p, hsa-miR-550b-2-5p, hsa-miR-6860, hsa-miR-4743-5p, hsa-miR-582-5p, hsa-miR-383-5p, hsa-miR-4305, hsa-miR-143-3p, hsa-miR-7160-3p, hsa-miR-8485, hsa-miR-329-3p, hsa-miR-7159-5p, hsa-miR-340-3p, hsa-miR-6875-5p, hsa-miR-520c-5p, hsa-miR-4469, hsa-miR-376b-3p,
hsa-miR-4758-3p, hsa-miR-7705, hsa-miR-34b-3p, hsa-miR-302c-5p, hsa-miR-6801-5p, hsa-miR-9500, hsa-miR-181d-5p, hsa-miR-518f-5p, hsa-miR-342-3p, hsa-miR-3692-3p, hsa-miR-765, hsa-miR-6512-3p, hsa-miR-548c-3p, hsa-miR-514a-3p, hsa-miR-4697-5p, hsa-miR-1276, hsa-miR-889-3p, hsa-miR-30d-5p, hsa-miR-3941
